# GO0046982 protein heterodimerization activity

Organism: Rattus norvegicus
Source: miEAA, miRWalk GO mature

microRNAs (32):
rno-let-7a-5p, rno-miR-1-3p, rno-miR-124-3p, rno-miR-134-5p, rno-miR-145-5p, rno-miR-150-5p, rno-miR-15b-5p, rno-miR-16-5p, rno-miR-18a-5p, rno-miR-190a-5p, rno-miR-221-3p, rno-miR-222-3p, rno-miR-23a-3p, rno-miR-24-3p, rno-miR-27a-3p, rno-miR-27b-3p, rno-miR-290, rno-miR-298-5p, rno-miR-29a-3p, rno-miR-29b-3p, rno-miR-29c-3p, rno-miR-30a-5p, rno-miR-30b-5p, rno-miR-30c-5p, rno-miR-30d-5p,
rno-miR-30e-5p, rno-miR-338-3p, rno-miR-342-3p, rno-miR-375-3p, rno-miR-383-5p, rno-miR-497-5p, rno-miR-499-5p
